positive regulation of kidney smooth muscle cell differentiation
Macaca mulatta, Gene Ontology annotations

Any process that activates or increases the frequency, rate or extent of kidney smooth muscle cell differentiation.

Identifier: GO:2000358
Parent terms: is a positive regulation of smooth muscle cell differentiation; is a regulation of kidney smooth muscle cell differentiation
Regulates: positively regulates kidney smooth muscle cell differentiation
Aspect: biological process
Evidence codes: IEA electronic annotation

Genes annotated directly (1):
- SHH (sonic hedgehog signaling molecule): involved in, IEA
